Transcription factor: SLC2A4RG (SLC2A4 regulator)
Species: Homo sapiens
Database: ChEA3 tissue library, prostate
Content: genes co-expressed with the factor in samples of this tissue

Co-expressed genes (300):
MEX3D, CDH24, SCAF1, NACC1, PLEKHH3, NDOR1, DVL2, ZNF787, TP53I13, TMEM132A, OGFR, LSM14B, HNRNPA0, DYNC2I2, STX10, NELFB, ANAPC2, TBC1D10B, INAFM1, ZNF865, ERF, INPP5E, PTBP1, SIRT6, IRF2BP1,
MYPOP, NFIX, NR2F6, ZNF512B, JAG2, SF3A2, ZNF282, H1-10, RABL6, ZNF628, U2AF2, GMEB2, SAMD1, FKBP8, MIGA2, TCF3, SACK1H, ADRM1, SLC9A3, CHTF18, ANKRD9, KHSRP, RAVER1, POLD1, CASKIN2,
TRIM28, RBM42, MAP2K7, MAP1S, LMF2, PPDPF, CSNK1G2, MTSS2, LHB, FZD2, TRAF7, PRKCSH, VAV2, LSR, BRME1, FBXO2, BSG, ZNF768, NUBP2, RHOT2, TRMT1, PKN3, STRN4, RP11-80H5.5, SH3GL1,
SSNA1, IKBKGP1, TAOK2, DDR1, USF2, AC018696.1, AKT1S1, DND1P1, MGAT4B, ZNF784, CC2D1A, SNRPB, STK11, NHERF1, CTB-50L17.10, MEN1, SLX1A, CNTROB, TELO2, AGRN, SCX, MAP2K2, PITX1, CEP131, DBN1,
NOTCH1, CDC42BPG, LMAN2, TSSK6, TMEM250, PACSIN3, CHADL, SSH3, GMIP, PELP1, POLRMT, ZNF579, ABCA7, LAMA5, CORO6, TEKTIP1, TRIR, ARHGDIA, ANO8, TMUB1, CTB-60B18.23, CTD-2135J3.4, CA15P1, ZNF598, CACTIN,
SIX5, CEP170B, GAS2L1, FIZ1, FAM171A2, DVL3, SPATA25, TKT, PTPA, FPGS, BRAT1, BAG6, PKMYT1, CDR2L, LMTK3, LIMK1, TAB1, KLF16, LIME1, ATP6V0C, FBXW5, XAB2, E2F1, BORCS6, MCIDAS,
GIT1, HSPBP1, RNF44, SPINT2, MTA1, DAB2IP, BCL9L, CDKN2A, MAPK7, CTSZ, MAP3K10, CFAP119, ADAM15, TMEM259, CDAN1, PPP4C, CENPB, P4HB, SAMD10, SETD1A, CTXN1, PIK3R2, REXO1, ZNF668, BAP1,
SLC4A2, PLCB3, GNAS, TEAD2, ZMYND19, BCL2L12, LMNB2, KLC2, RNF40, INTS1, SLC7A5, CHAF1A, TAF6, NELFA, LRRC45, ENKD1, RAB11B, RNPEP, ZNF777, ZNF837, AKT1, EPS8L2, LY6E, UCK1, ARHGAP33,
GPS1, LSS, PITPNM1, RP11-736N17.9, SCRIB, SAPCD2, AP2A1, CARD19, UCKL1, PRCC, MLF2, RAB40C, TOR2A, ZNF524, AXIN1, FBXL19, FASTK, KMT5C, MED25, DCAF15, VARS2, ABHD8, CHERP, HOMER3, C21orf58,
PFKL, TMEM129, GPR137, SREBF2, SLC38A10, RAD23A, UNC45A, TUBB4B, PRKACA, MEPCE, CDIPT, IFITM10, RALY, MVK, SLC10A3, ABHD17A, ACTN4, AC006987.6, SLC25A1, INTS15, SPEF1, DAG1, ILF3, FAM89B, TPRN,
CDK9, AP2M1, TAF6L, RIC8A, CTSD, YTHDF1, PRDX5, TRAF2, HSD17B1P1, C17orf100, GNA11, RPS6KA4, RNF31, RING1, SCPEP1, EPHB4, INPPL1, RAB35, GGN, CCHCR1, GNB2, TIGD5, MBD3, DAPK3, PRKAR1B,
HNRNPL, ZNF653, INCENP, BCR, MAP3K11, BCKDHA, MTA2, DNAJC5, SOWAHD, MAN1B1, RP11-548K12.4, PLXNA1, NAT14, DAZAP1, RP1-85D24.1, BBLN, NCOA5, NOC4L, GTPBP6, PTMS, PTPRF, NCS1, RFXANK, RP1-85D24.3, HMCES
